# germ cell compartment nuclei number variant

Organism: Caenorhabditis elegans
Source: WormBase phenotype annotations

Germ cell compartments contain an an atypical number on nuclei compared to control.

Genes whose perturbation gives this phenotype (3):
- atg-7 (Ubiquitin-like modifier-activating enzyme ATG7): (allele) WBPaper00049105
- gck-1 (Germinal center kinase 1;non-specific serine/threonine protein kinase): (RNAi) WBPaper00035301
- let-513: (allele) WBPaper00002829

Further genes annotated to more specific terms (251):
sar-1 snr-1 rpl-11.1 Y32G9B.1 rps-24 pbs-5 pat-3 pat-4 cct-7 ttr-14 Y24D9A.9 noah-2 nmy-2 rpt-3 rpl-21 knl-2 noca-1 rpl-9 T05G5.17 rab-5 rpl-4 lin-3 atp-3 snap-1 plrg-1
etc-1 utp-14 plc-1 rpl-23 lin-41 pod-1 kin-19 sec-23 let-607 R151.12 mdt-15 C47G2.3 asb-1 eef-1G vha-10 cap-1 pas-6 ubq-1 rpt-1 nud-1 mup-2 pap-1 hcp-3 Y57E12AL.6 acs-1
cdc-25.1 erm-1 egg-6 mek-2 apc-1 sec-12 rpt-4 rog-1 act-5 mrps-10 lmn-1 copd-1 pas-5 vha-12 atp-4 let-502 ccf-1 E03H4.8 tba-1 mcm-6 ect-2 pars-1 snr-6 ccm-3 iff-1
syf-3 smgl-1 cyk-7 csn-6 hsp-4 fasn-1 atad-3 pbs-3 nmt-1 hsp-90 pbs-1 ran-1 rps-2 osgn-1 rplp-0 orai-1 T05H4.11 eif-1 tads-1 eef-2 pigb-1 pas-3 act-4 vha-8 dhc-3
rpn-3 glp-4 unc-32 prp-38 rhgf-3 efr-3 atln-1 D1007.20 ima-3 timm-23 ani-2 lin-45 copz-1 rab-11.1 spin-2 rpn-1 cct-2 bud-13 pat-10 F01G10.9 npp-7 oops-1 ptc-1 perm-5 aos-1
mpk-1 hmgs-1 air-1 eif-3.D R186.3 cwf-19L2 cct-8 cyk-4 arp-11 rpc-25 ints-4 sec-61.A epi-1 apb-1 wee-1.3 let-70 hsp-1 F46A8.3 pcf-11 rnr-2 Y24D9A.10 hel-1 rps-13 ppk-1 R151.13
sqt-1 gld-1 erfa-3 arf-1 tpxl-1 hmgr-1 ostd-1 teg-4 hrpr-1 ptr-2 cyb-3 tag-335 dut-1 kin-18 emc-2 eif-3.E ndub-10 pab-1 fars-1 F21D5.7 npp-20 B0041.9 rpt-5 F55B11.2 pas-4
lam-1 kars-1 ZC247.1 ule-1 ran-2 ify-1 C37C3.2 syf-1 nhr-25 sec-24.1 rho-1 dlc-1 tbg-1 rga-3 vha-1 kdp-1 let-754 rpn-7 vha-2 F49C12.12 vha-19 uba-1 itr-1 vha-16 tomm-40
copb-1 npp-10 vha-13 oma-1 T07A9.14 rpn-2 cct-4 Y51H7C.41 prp-19 copg-1 spcs-3 sec-16A.1 imb-3 ykt-6 rpl-7A vha-14 egg-3 vha-17 vha-4 paa-1 dhc-1 rpsa-1 spcs-2 tbx-33 C16A3.11
pes-8 pbs-2 spk-1 atp-1 him-4 dyn-1 R151.11 nkb-1 sftb-1 unc-45 abcf-1 rpl-6 copa-1 R186.8 rpn-6.1 srpa-68 copb-2 egl-45 cogc-4 F59C6.12 let-765 dad-1 evl-20 bcas-2 eftu-2
chc-1

Identifier: WBPhenotype:0001970
Parent terms: is a germ cell compartment morphology variant
Child terms with annotated genes: germ cell compartment anucleate (122); germ cell compartment multinucleate (178)
